GO term: caveola
Species: Homo sapiens
Database: Gene Ontology annotations
Description: A membrane raft that forms small pit, depression, or invagination that communicates with the outside of a cell and extends inward, indenting the cytoplasm and the cell membrane. Examples include flask-shaped invaginations of the plasma membrane in adipocytes associated with caveolin proteins, and minute pits or incuppings of the cell membrane formed during pinocytosis. Caveolae may be pinched off to form free vesicles within the cytoplasm.
Identifier: GO:0005901
Synonyms: caveolae
Parent terms: is a plasma membrane raft
Child terms with annotated genes: caveolar macromolecular signaling complex (2); flotillin complex (9); caveola neck (1)
Aspect: cellular component
Evidence codes: IBA biological aspect of ancestor; IDA direct assay; IEA electronic annotation; IMP mutant phenotype; ISS sequence or structural similarity; NAS non-traceable author statement; TAS traceable author statement

Genes annotated directly (51):
- AKAP6 (A-kinase anchoring protein 6): located in, ISS
- EHD2 (EH domain containing 2): located in, IDA PMID:24013648; IEA
- KIF18A (kinesin family member 18A): located in, IDA PMID:17006958
- NOS1 (nitric oxide synthase 1): colocalizes with, IEA
- NOS1AP (nitric oxide synthase 1 adaptor protein): colocalizes with, IEA; ISS (part of heart; part of sarcolemma) PMID:19800018
- FLOT2 (flotillin 2): located in, IDA PMID:24013648; IEA
- CD36 (CD36 molecule (CD36 blood group)): is active in, IBA
- SCN5A (sodium voltage-gated channel alpha subunit 5): colocalizes with, TAS PMID:17060380 | located in, IDA PMID:23420830
- PLPP2 (phospholipid phosphatase 2): located in, IDA PMID:16467304
- KCNMA1 (potassium calcium-activated channel subfamily M alpha 1): located in, IDA (part of myometrium; part of smooth muscle cell) PMID:15703204
- ADTRP (androgen dependent TFPI regulating protein): is active in, IBA | located in, IDA (part of endothelial cell of umbilical vein) PMID:21868574
- CAV2 (caveolin 2): is active in, IBA | located in, IDA PMID:15703204; IDA PMID:18081315; IDA PMID:24013648; IDA PMID:25556234; 3 more
- F2R (coagulation factor II thrombin receptor): located in, IDA PMID:17848177
- CDH13 (cadherin 13): located in, IDA PMID:9650591
- SMO (smoothened, frizzled class receptor): colocalizes with, IDA PMID:11278759
- TFPI (tissue factor pathway inhibitor): located in, IDA (part of endothelial cell of umbilical vein) PMID:21868574
- CLN3 (CLN3 lysosomal/endosomal transmembrane protein, battenin): located in, IDA PMID:15240864; IMP PMID:23840424; IEA
- PTCH1 (patched 1): located in, IDA PMID:11278759
- NOS3 (nitric oxide synthase 3): located in, IDA PMID:17502619; IDA PMID:17848177; IEA
- CAVIN4 (caveolae associated protein 4): is active in, IBA | located in, IDA PMID:19525939; IEA
- SCARB1 (scavenger receptor class B member 1): is active in, IBA | located in, TAS PMID:12651854; IEA
- ENTPD1 (ectonucleoside triphosphate diphosphohydrolase 1): located in, IDA PMID:10636909; IEA
- HDAC6 (histone deacetylase 6): located in, IDA PMID:18356165
- DLC1 (DLC1 Rho GTPase activating protein): located in, IDA PMID:16951145
- CAV3 (caveolin 3): is active in, IBA | located in, ISS; IEA
- CAV1 (caveolin 1): is active in, IBA | located in, IDA PMID:15219854; NAS PMID:15657086; IDA (part of myometrium; part of smooth muscle cell) PMID:15703204; IDA PMID:17982011; 5 more
- CAVIN2 (caveolae associated protein 2): is active in, IBA | located in, IDA PMID:19525939; IEA
- INSR (insulin receptor): located in, IDA PMID:15182363; IEA
- ATP2B4 (ATPase plasma membrane Ca2+ transporting 4): located in, TAS PMID:11591728
- PTGIS (prostaglandin I2 synthase): located in, IDA PMID:20122998
- IRS1 (insulin receptor substrate 1): located in, IDA PMID:15182363
- PLVAP (plasmalemma vesicle associated protein): colocalizes with, IDA (part of endothelial cell of umbilical vein) PMID:19420356 | located in, IDA (part of epithelial cell) PMID:15155804; IEA
- BMPR1A (bone morphogenetic protein receptor type 1A): colocalizes with, IMP PMID:15657086
- SELE (selectin E): located in, IDA PMID:12960351
- FLOT1 (flotillin 1): located in, TAS PMID:9153235; IEA
- CAVIN3 (caveolae associated protein 3): is active in, IBA | located in, IDA PMID:19525939; IDA PMID:24013648; IEA
- MAPK1 (mitogen-activated protein kinase 1): located in, TAS PMID:19565474; ISS; IEA
- SRC (SRC proto-oncogene, non-receptor tyrosine kinase): located in, IDA PMID:17848177; IEA
- KCNA5 (potassium voltage-gated channel subfamily A member 5): colocalizes with, TAS PMID:17060380
- HCK (HCK proto-oncogene, Src family tyrosine kinase): located in, IDA PMID:7791757; IEA
- BMPR2 (bone morphogenetic protein receptor type 2): colocalizes with, IMP PMID:15657086
- RANGRF (RAN guanine nucleotide release factor): located in, IDA PMID:23420830
- MYOF (myoferlin): located in, ISS
- HSP90AA1 (heat shock protein 90 alpha family class A member 1): is active in, IEA
- MAPK3 (mitogen-activated protein kinase 3): located in, TAS PMID:19565474; ISS; IEA
- TGFBR2 (transforming growth factor beta receptor 2): located in, IDA PMID:17878231
- LRP8 (LDL receptor related protein 8): is active in, IBA | located in, IDA PMID:11369809
- LRP6 (LDL receptor related protein 6): colocalizes with, IDA PMID:16890161; IDA PMID:17569865
- CAVIN1 (caveolae associated protein 1): is active in, IBA | located in, IDA PMID:17026959; IDA PMID:19525939; IDA PMID:24013648; IEA
- PACSIN2 (protein kinase C and casein kinase substrate in neurons 2): located in, IDA PMID:21610094; IDA PMID:24013648; IEA
- SMPD2 (sphingomyelin phosphodiesterase 2): is active in, IBA | located in, IEA

Genes annotated directly: located in, ISS; IEA (7):
ADCY8, ASAH2, MLC1, PLPP1, POPDC1, FXYD1, JAK2

Genes annotated directly: located in, IEA (16):
- ADCYAP1R1 (ADCYAP receptor type I)
- ATP1B1 (ATPase Na+/K+ transporting subunit beta 1)
- HTR2A (5-hydroxytryptamine receptor 2A)
- SPRED1 (sprouty related EVH1 domain containing 1)
- EFNA5 (ephrin A5)
- ADRA1A (adrenoceptor alpha 1A)
- LIPE (lipase E, hormone sensitive type)
- SLC2A1 (solute carrier family 2 member 1)
- ADRA1B (adrenoceptor alpha 1B)
- SLC22A6 (solute carrier family 22 member 6)
- GASK1A (golgi associated kinase 1A)
- CDH15 (cadherin 15)
- FASLG (Fas ligand)
- ATP1A2 (ATPase Na+/K+ transporting subunit alpha 2)
- TRPC4 (transient receptor potential cation channel subfamily C member 4)
- NEU3 (neuraminidase 3)

Shown not to apply (1):
- EMP2 (epithelial membrane protein 2): colocalizes with, ISS

Further genes annotated to more specific terms (8):
- CTNNB1 (catenin beta 1)
- SORBS1 (sorbin and SH3 domain containing 1)
- CTNNA1 (catenin alpha 1)
- LRRK2 (leucine rich repeat kinase 2)
- SLC6A3 (solute carrier family 6 member 3)
- CDH1 (cadherin 1)
- CORO1C (coronin 1C)
- CBL (Cbl proto-oncogene)
